# Neonatal diabetes mellitus

Organism: Homo sapiens
Source: Enrichr library DisGeNET
Set type: genes associated with a disease
Resource: https://www.disgenet.org

Genes (38):
HNF4A, GATA4, NKX2-2, SOX3, PDX1, IER3IP1, PAX4, GATA6, FOXM1, STAT3, INS-IGF2, GLIS3, TNDM, HNF1A, RFX6, ASAH1, GNAS-AS1, KCNJ11, NEUROD1, MNX1, EIF2AK3, INS, SLC19A2, ZNF300, ABCC8,
PLAGL1, PHPT1, GCG, NEUROG3, HNF1B, FOXP3, SLC2A2, GCK, WDTC1, KCNA3, ZFP57, KLF11, PTF1A
